Set: Decreased Methylcobalamin
Species: Homo sapiens
Database: Harmonizome dataset DisGeNET Gene-Phenotype Associations
Description: Decreased concentration of methylcobalamin. Methylcobalamin is a form of vitamin B12. (Human Phenotype Ontology, HP_0003223)
Link: https://www.disgenet.org/browser/0/1/0/C4021736
Set type: phenotype
Association: gene-phenotype associations curated from genetic association studies
Measurement: genetic association by data aggregation from genome-wide association and other genetic association studies

Genes (7):
LMBRD1, MMACHC, MMADHC, MTHFD1, MTR, MTRR, PRDX1
